Organism: Rattus norvegicus
Source: Rat Genome Database disease ontology annotations
Evidence codes: ISO sequence orthology

Genes annotated directly (69):
- Aaas (aladin WD repeat nucleoporin): ISO from ClinVar PMID:11159947
- Abca4 (ATP binding cassette subfamily A member 4): ISO from ClinVar PMID:11017087
- Abcg5 (ATP binding cassette subfamily G member 5): ISO from ClinVar PMID:25741868
- Ace (angiotensin I converting enzyme): ISO from CTD PMID:33007385
- Ace2 (angiotensin converting enzyme 2): ISO from CTD PMID:33007385
- Adgrv1 (adhesion G protein-coupled receptor V1): ISO from ClinVar PMID:25741868
- Adipoq (adiponectin, C1Q and collagen domain containing): ISO from CTD PMID:18230824
- Adora2a (adenosine A2a receptor): ISO from CTD PMID:26526685
- Ahr (aryl hydrocarbon receptor): ISO from CTD PMID:34848246
- Alpk1 (alpha-kinase 1): ISO from CTD PMID:27542954
- Apc (APC regulator of WNT signaling pathway): ISO from CTD PMID:24431404
- Atg5 (autophagy related 5): ISO from CTD PMID:26568842
- Atg7 (autophagy related 7): ISO from CTD PMID:26568842
- Atp13a2 (ATPase cation transporting 13A2): ISO from ClinVar PMID:25741868
- Atp7b (ATPase copper transporting beta): ISO from CTD PMID:38761876
- Atp8b1 (ATPase phospholipid transporting 8B1): ISO from ClinVar PMID:25741868
- Cd14 (CD14 molecule): ISO from CTD PMID:28411859
- Cln6 (CLN6, transmembrane ER protein): ISO from CTD PMID:23789114
- Cnr1 (cannabinoid receptor 1): ISO from CTD PMID:31570772
- Cnr2 (cannabinoid receptor 2): ISO from CTD PMID:27611972
- Col2a1 (collagen type II alpha 1 chain): ISO from CTD PMID:26070417
- Crebbp (CREB binding lysine acetyltransferase): ISO from ClinVar PMID:16757948
- Crh (corticotropin releasing hormone): ISO from CTD PMID:8986836
- Csf2 (colony stimulating factor 2): ISO from CTD PMID:38348709
- Ctla4 (cytotoxic T-lymphocyte-associated protein 4): ISO from ClinVar PMID:28492532
- Dars2 (aspartyl-tRNA synthetase 2 (mitochondrial)): ISO from ClinVar PMID:17384640
- Epo (erythropoietin): ISO from CTD PMID:8260696
- F8 (coagulation factor VIII): ISO from ClinVar PMID:19473423
- Fbn1 (fibrillin 1): ISO from ClinVar PMID:10874320
- Fst (follistatin): ISO from CTD PMID:33034787
- Gh1 (growth hormone 1): ISO from CTD PMID:7711889
- Gnrh1 (gonadotropin releasing hormone 1): ISO from CTD PMID:24431404
- Hdac3 (histone deacetylase 3): ISO from CTD PMID:34973135
- Hnf4a (hepatocyte nuclear factor 4, alpha): ISO from ClinVar PMID:10768098
- Igf2bp1 (insulin-like growth factor 2 mRNA binding protein 1): ISO from CTD PMID:38866309
- Il10 (interleukin 10): ISO from CTD PMID:24314293
- Il2ra (interleukin 2 receptor subunit alpha): ISO from ClinVar PMID:23261300
- Il4 (interleukin 4): ISO from CTD PMID:24314293
- Ins1 (insulin 1): ISO from CTD PMID:29682576
- Ins2 (insulin 2): ISO from CTD PMID:22940631; ISO from CTD PMID:29211853
- Lep (leptin): ISO from CTD PMID:27417254
- Lif (LIF, interleukin 6 family cytokine): ISO from CTD PMID:23291613
- Lrrk2 (leucine-rich repeat kinase 2): ISO from CTD PMID:31174552
- Ltf (lactotransferrin): ISO from CTD PMID:24587916
- Mapt (microtubule-associated protein tau): ISO from CTD PMID:24556215
- Masp2 (MBL associated serine protease 2): ISO from ClinVar PMID:25741868
- Mt1a (metallothionein 1a): ISO from CTD PMID:24163136
- Mycbp2 (MYC binding protein 2): ISO from ClinVar PMID:25741868
- Nppc (natriuretic peptide C): ISO from CTD PMID:37352108
- Npy (neuropeptide Y): ISO from CTD PMID:25825358
- Otud7b (OTU deubiquitinase 7B): ISO from CTD PMID:36639017
- Oxt (oxytocin/neurophysin I prepropeptide): ISO from CTD PMID:18562099
- Pdx1 (pancreatic and duodenal homeobox 1): ISO from ClinVar PMID:25741868
- Piga (phosphatidylinositol glycan anchor biosynthesis, class A): ISO from ClinVar PMID:25741868
- Pomc (proopiomelanocortin): ISO from CTD PMID:11193135
- Psen1 (presenilin 1): ISO from ClinVar PMID:10441572
- Ryr1 (ryanodine receptor 1): ISO from ClinVar PMID:25741868
- Scnn1g (sodium channel epithelial 1 subunit gamma): ISO from ClinVar PMID:12473862
- Sirt1 (sirtuin 1): ISO from CTD PMID:39719253
- Sirt4 (sirtuin 4): ISO from CTD PMID:35134463
- Slc45a2 (solute carrier family 45, member 2): ISO from ClinVar PMID:25741868
- Snca (synuclein alpha): ISO from CTD PMID:32278788
- Sod1 (superoxide dismutase 1): ISO from CTD PMID:24163136
- Tbce (tubulin folding cofactor E): ISO from ClinVar PMID:16199547
- Tes (testin LIM domain protein): ISO from CTD PMID:39237074
- Tlr3 (toll-like receptor 3): ISO from CTD PMID:28726298
- Tlr4 (toll-like receptor 4): ISO from CTD PMID:31442584
- Tsc22d3 (TSC22 domain family, member 3): ISO from CTD PMID:22556341
- Ythdc1 (YTH N6-methyladenosine RNA binding protein C1): ISO from CTD PMID:40772592

Genes annotated directly: ISO from ClinVar (4):
- Trio (trio Rho guanine nucleotide exchange factor)
- Ep300 (EP300 lysine acetyltransferase)
- Nfasc (neurofascin)
- Taf1 (TATA-box binding protein associated factor 1)

Further genes annotated to more specific terms (36):
Atp2a1 Atp2a2 Azgp1 Bard1 Cd27 Cdh6 Cebpb Coq7 Ddx42 Gdf15 Ghrl Igf1 Il1b Il1rn Il6 Jak2 Lpin1 Lta Map3k7 Mc4r Mefv Mgme1 Mstn Myd88 Nalcn
Parl Ppara Ptgs2 Pthlh Slc25a4 Tfam Tgfb1 Tnf Tnfrsf1a Tymp Zfp36

Disease: Weight Loss
Decrease in existing BODY WEIGHT.
Identifier: DOID:9001981
Synonyms: Weight Losses; Weight Reduction; Weight Reductions
Parent terms: is a Body Weight Changes
Child terms with annotated genes: Emaciation (36)
